Organism: Homo sapiens
Source: Alliance of Genome Resources disease annotations
Evidence codes: IAGP association of genotype and phenotype; IEA electronic annotation

Associated genes (1):
- MAOA (monoamine oxidase A): implicated via orthology, IEA based on Maoa (Mmu) | implicated, IAGP

Disease: Brunner syndrome
An amino acid metabolic disorder characterized by recessive X-linked inheritance, impaired monoamine metabolism, impulsive aggressiveness and mild mental retardation that has material basis in mutation in the MAOA gene on chromosome Xp11.
Identifier: DOID:0060693
Synonyms: BRNRS; MAOA-RELATED CONDITION; monoamine oxidase A deficiency
Parent terms: is a X-linked recessive disease; is a intellectual disability; is a impulse control disorder; is a syndrome; is a amino acid metabolic disorder
